# Melatonin Effects on Circadian Cycle

Organism: Homo sapiens
Source: Enrichr library Elsevier Pathway Collection
Set type: genes taking part in a curated pathway
Resource: http://www.transgene.ru/disease-pathways/

Genes (26):
- DDC (dopa decarboxylase)
- TPH2 (tryptophan hydroxylase 2)
- ASMT (acetylserotonin O-methyltransferase)
- RORA (RAR related orphan receptor A)
- MAP2K1 (mitogen-activated protein kinase kinase 1)
- BCL2 (BCL2 apoptosis regulator)
- MAPK3 (mitogen-activated protein kinase 3)
- GNAI1 (G protein subunit alpha i1)
- TPH1 (tryptophan hydroxylase 1)
- MAPK1 (mitogen-activated protein kinase 1)
- ADRB1 (adrenoceptor beta 1)
- IL21 (interleukin 21)
- MAP2K2 (mitogen-activated protein kinase kinase 2)
- IL17A (interleukin 17A)
- NFE2L2 (NFE2 like bZIP transcription factor 2)
- MTNR1A (melatonin receptor 1A)
- AANAT (aralkylamine N-acetyltransferase)
- MAP3K1 (mitogen-activated protein kinase kinase kinase 1)
- JUN (Jun proto-oncogene, AP-1 transcription factor subunit)
- GNAS (GNAS complex locus)
- MTNR1B (melatonin receptor 1B)
- GNAQ (G protein subunit alpha q)
- FOS (Fos proto-oncogene, AP-1 transcription factor subunit)
- SLC7A5 (solute carrier family 7 member 5)
- RAF1 (Raf-1 proto-oncogene, serine/threonine kinase)
- CREB1 (cAMP responsive element binding protein 1)
